Organism: Homo sapiens
Source: Harmonizome dataset PFOCR Pathway Figure Associations 2024
Set type: pathway
Association: protein-pathway associations extracted from figures in published literature
Measurement: association by literature curation

Genes (7):
- APC (APC regulator of Wnt signaling pathway)
- LRP6 (LDL receptor related protein 6)
- CTNNB1 (catenin beta 1)
- GSK3B (glycogen synthase kinase 3 beta)
- SALL4 (spalt like transcription factor 4)
- LRP5 (LDL receptor related protein 5)
- MYC (MYC proto-oncogene, bHLH transcription factor)

Gene list: PMC2627788__F5
Wnt/Beta-catenin signaling pathway in leukemia (Pathway Figure Optical Character Recognition, )
Study: PMC2627788
Link: https://pfocr.wikipathways.org/figures/PMC2627788__F5.html
